Organism: Homo sapiens
Source: miEAA, NPInter mature

microRNAs (101):
- hsa-miR-618
- hsa-miR-362-5p
- hsa-miR-653-5p
- hsa-miR-323a-3p
- hsa-miR-23a-3p
- hsa-miR-483-3p
- hsa-miR-518c-3p
- hsa-miR-371a-3p
- hsa-miR-34a-3p
- hsa-miR-548p
- hsa-miR-7-2-3p
- hsa-miR-561-3p
- hsa-miR-29b-2-5p
- hsa-miR-16-1-3p
- hsa-miR-2115-3p
- hsa-miR-429
- hsa-miR-548b-3p
- hsa-miR-155-3p
- hsa-miR-130a-3p
- hsa-miR-495-3p
- hsa-miR-193a-3p
- hsa-miR-543
- hsa-miR-655-3p
- hsa-miR-942-5p
- hsa-miR-145-3p
- hsa-miR-143-3p
- hsa-miR-606
- hsa-miR-3163
- hsa-miR-770-5p
- hsa-miR-302c-3p
- hsa-miR-497-3p
- hsa-miR-1299
- hsa-miR-365b-3p
- hsa-miR-3180-3p
- hsa-miR-513b-5p
- hsa-miR-296-3p
- hsa-miR-548l
- hsa-miR-449b-3p
- hsa-miR-1262
- hsa-miR-23b-3p
- hsa-miR-200b-3p
- hsa-miR-874-3p
- hsa-miR-3183
- hsa-miR-369-3p
- hsa-miR-452-3p
- hsa-miR-30b-3p
- hsa-miR-125b-2-3p
- hsa-miR-513a-3p
- hsa-miR-590-3p
- hsa-miR-1251-5p
- hsa-miR-34c-3p
- hsa-miR-668-3p
- hsa-miR-488-3p
- hsa-miR-3143
- hsa-miR-382-3p
- hsa-miR-548u
- hsa-miR-26a-2-3p
- hsa-miR-509-3-5p
- hsa-miR-186-3p
- hsa-miR-335-3p
- hsa-miR-9-3p
- hsa-miR-2054
- hsa-miR-3155a
- hsa-miR-302a-3p
- hsa-miR-449a
- hsa-miR-5195-3p
- hsa-miR-183-3p
- hsa-miR-26b-3p
- hsa-miR-3160-3p
- hsa-miR-198
- hsa-miR-509-3p
- hsa-miR-33a-3p
- hsa-miR-548s
- hsa-miR-570-3p
- hsa-miR-29c-3p
- hsa-miR-767-3p
- hsa-miR-587
- hsa-miR-365a-3p
- hsa-miR-203a-3p
- hsa-miR-193b-3p
- hsa-miR-2053
- hsa-miR-30c-1-3p
- hsa-miR-200c-3p
- hsa-miR-1264
- hsa-miR-519e-3p
- hsa-miR-875-3p
- hsa-miR-224-5p
- hsa-miR-889-3p
- hsa-miR-500b-5p
- hsa-miR-515-3p
- hsa-miR-504-5p
- hsa-miR-493-5p
- hsa-miR-711
- hsa-miR-26a-1-3p
- hsa-miR-374a-3p
- hsa-miR-17-3p
- hsa-miR-548n
- hsa-miR-29a-3p
- hsa-miR-466
- hsa-miR-617
- hsa-miR-944

microRNA set: GMFB
